microRNA set: RBM39
Species: Homo sapiens
Database: miEAA, miRTarBase mature

microRNAs (7):
- hsa-miR-1-3p
- hsa-miR-22-3p
- hsa-miR-221-3p
- hsa-miR-26a-5p
- hsa-miR-369-5p
- hsa-miR-382-5p
- hsa-miR-484
